# cadherin binding

Organism: Xenopus tropicalis
Source: Gene Ontology annotations
Aspect: molecular function
Evidence codes: IBA biological aspect of ancestor; IEA electronic annotation

Binding to cadherin, a type I membrane protein involved in cell adhesion.

Genes annotated directly (5):
- ctnna1 (catenin alpha 1): enables, IEA
- ctnna2 (catenin alpha 2): enables, IEA
- ctnnal1 (catenin alpha-like 1): enables, IEA
- ctnnb1 (catenin beta 1): enables, IEA; IBA
- jup (junction plakoglobin): enables, IEA; IBA

Genes annotated directly: enables, IBA (38):
arvcf cdh1 cdh10 cdh11 cdh12 cdh13 cdh15 cdh16 cdh17 cdh18 cdh19 cdh2 cdh20 cdh22 cdh24 cdh26 cdh3 cdh4 cdh5 cdh6 cdh7 cdh8 cdh9 cdhr2 celsr3
ctnnd1 ctnnd2 dchs1 fat1 fat3 LOC100492690 LOC101733157 pkp1 pkp2 pkp3 pkp4 ptprb ptpro

Identifier: GO:0045296
Parent terms: is a cell adhesion molecule binding
